# CG7556 (uncharacterized protein)

Organism: Drosophila melanogaster
Source: GTRD 18.06
Method: at least one ChIP-seq meta-cluster of the factor in the promoter, -1000 to +100 bp from the transcription start site

Bound genes (72):
- senju (senju)
- FBgn0259700
- Brf (Brf RNA polymerase III subunit)
- snoRNA:Or-CD11c (ncRNA)
- CG13390 (uncharacterized protein)
- NaCP60E (Na channel protein 60E)
- nkd (naked cuticle)
- Hsp83 (Heat shock protein 83)
- Polr3E (RNA polymerase III subunit E)
- RpL27A (Ribosomal protein L27A)
- asRNA:CR45257 (antisense RNA:CR45257)
- lncRNA:CR44339 (long non-coding RNA:CR44339)
- mRpL23 (mitochondrial ribosomal protein L23)
- snoRNA:Or-CD11a (ncRNA)
- Lk6 (Lk6 kinase)
- sick (sickie)
- Msr-110 (Msr-110)
- dod (dodo)
- scaRNA:MeU5-C46 (small Cajal body-specific RNA : MeU5-C46)
- snoRNA:Psi28S-2949 (ncRNA)
- ver (verrocchio)
- Ugalt (UDP-galactose transporter)
- snoRNA:Or-CD11b (ncRNA)
- CHMP2B (Charged multivesicular body protein 2b)
- SAK (Sak kinase)
- RpS27 (Ribosomal protein S27)
- hebe (hebe)
- lncRNA:CR31840 (long non-coding RNA:CR31840)
- Gcn5 (Gcn5 acetyltransferase)
- Uhg4 (U snoRNA host gene 4)
- CG14100 (uncharacterized protein)
- CG1142 (uncharacterized protein)
- lncRNA:CR44619 (long non-coding RNA:CR44619)
- RpL22 (Ribosomal protein L22)
- eIF1 (eukaryotic translation initiation factor 1)
- CG9004 (uncharacterized protein)
- asRNA:CR46005 (antisense RNA:CR46005)
- RpL28 (Ribosomal protein L28)
- D19B (D19B)
- snoRNA:Me28S-G3255a (ncRNA)
- eEF2 (eukaryotic translation elongation factor 2)
- CG5335 (uncharacterized protein)
- lncRNA:CR44966 (long non-coding RNA:CR44966)
- CG1792 (uncharacterized protein)
- sds22 (sds22)
- Tcs5 (Threonyl-carbamoyl synthesis 5)
- snoRNA:Me18S-C1831 (ncRNA)
- eIF2Bbeta (eukaryotic translation initiation factor 2B subunit beta)
- Cdk12 (Cyclin-dependent kinase 12)
- Msp300 (Muscle-specific protein 300 kDa)
- CG10584 (uncharacterized protein)
- Nup37 (Nucleoporin 37kD)
- CG7694 (uncharacterized protein)
- ph-p (polyhomeotic proximal)
- RpL41 (Ribosomal protein L41)
- nej (nejire)
- Bsg (Basigin)
- snoRNA:Or-aca5 (ncRNA)
- P5CDh1 (delta-1-Pyrroline-5-carboxylate dehydrogenase 1)
- Boot (Bootlegger)
- for (foraging)
- CG7737 (uncharacterized protein)
- CG42353 (uncharacterized protein)
- Rack1 (Receptor of activated protein kinase C 1)
- fray (frayed)
- CG14965 (uncharacterized protein)
- CG43293 (uncharacterized protein)
- lncRNA:CR42657 (long non-coding RNA:CR42657)
- CG17294 (uncharacterized protein)
- moody (moody)
- mts (microtubule star)
- Mnat9 (microtubule-associated Nat9)
